Disease: Chronic Kidney Diseases
Species: Homo sapiens
Database: DisGeNET, curated associations
UMLS: C1561643
Class: Disease or Syndrome

Associated genes (10):
- SEC61A1 (SEC61 translocon subunit alpha 1): score 0.41; GENOMICS_ENGLAND; 1 papers
- LCN2 (lipocalin 2): score 0.40; CTD; 1 papers
- APRT (adenine phosphoribosyltransferase): score 0.39; GENOMICS_ENGLAND; 1 papers
- RETN (resistin): score 0.34; CTD; 1 papers
- AOC3 (amine oxidase copper containing 3): score 0.33; CTD; 1 papers
- MT2A (metallothionein 2A): score 0.31; CTD; 1 papers
- FAN1 (FANCD2 and FANCI associated nuclease 1): score 0.31; GENOMICS_ENGLAND; 1 papers
- IL19 (interleukin 19): score 0.31; CTD; 1 papers
- NGF (nerve growth factor): score 0.30; CTD; 1 papers
- CDK20 (cyclin dependent kinase 20): score 0.30; GENOMICS_ENGLAND; 1 papers
